Disease: D-2-hydroxyglutaric aciduria 1
Species: Caenorhabditis elegans
Database: Alliance of Genome Resources disease annotations
Description: A D-2-hydroxyglutaric aciduria that has material basis in homozygous or compound heterozygous mutation in D2HGDH on 2q37.3.
Identifier: DOID:0111351
Synonyms: D2HGA1; D2HGDH-RELATED CONDITION
Parent terms: is a D-2-hydroxyglutaric aciduria; is a autosomal recessive disease
Evidence codes: IEA electronic annotation

Associated genes (1):
- dhgd-1 (D-2-hydroxyglutarate dehydrogenase, mitochondrial): implicated via orthology, IEA based on D2HGDH (Hsa)
